Organism: Mus musculus
Source: Rat Genome Database disease ontology annotations
Evidence codes: IAGP association of genotype and phenotype; ISO sequence orthology

Genes annotated directly (1):
- Nkx2-5 (NK2 homeobox 5): IAGP from MouseDO; ISO from OMIM; ISO from ClinVar PMID:10587520

Disease: atrial heart septal defect 7
An atrial heart septal defect that has material basis in heterozygous mutation in the NKX2-5 gene on chromosome 5q35.
Identifier: DOID:0110112
Synonyms: ASD7; ASD with or without atrioventricular conduction defects; ATRIAL SEPTAL DEFECT 7; ATRIAL SEPTAL DEFECT 7 WITH OR WITHOUT ATRIOVENTRICULAR CONDUCTION DEFECTS; atrial septal defect 7, with or without AV conduction defects; atrial septal defect-atrioventricular conduction defects syndrome
Parent terms: is a autosomal dominant disease; is a atrioventricular block; is a atrial heart septal defect; is a Atrial Septal Defect with Atrioventricular Conduction Defects
